Gene set: Hematopoietic Stem Cell Bone Marrow Human
Species: Homo sapiens
Database: Enrichr library CellMarker 2024
Set type: marker genes of a cell type
Resource: http://bio-bigdata.hrbmu.edu.cn/CellMarker/

Genes (62):
ABCG2 ALDH1A1 ANGPT1 ATP8B4 AVP BMI1 CASP3 CD244 CD33 CD34 CD38 CD44 CD48 CD93 CDCP1 CLEC3B CRHBP CRYGD CXCR4 ELN EPAS1 ESAM EXD2 FAM124B FLT3
GATA2 GFI1 HOXA3 HOXB6 HTR1F IL7R ITGA2B ITGA6 KCNJ13 KDR KIT KITLG KLF1 LAPTM4B MCL1 MECOM MEIS1 MMRN1 MPL MSRB3 MYB MYC MYCT1 NECTIN1 NGFR
PECAM1 PROCR PROM1 PTEN PTPRC SLAMF1 SPI1 SPINK2 THY1 VCAM1 VWF ZBTB16
